Transcription factor: E2F4 (E2F transcription factor 4)
Species: Homo sapiens
Database: ChEA3 tissue library, colon
Content: genes co-expressed with the factor in samples of this tissue

Co-expressed genes (300):
RP11-392E22.5, RP11-763B22.3, ALX3, CDRT15, RP11-551L14.8, RP11-250H24.2, AC073464.7, FAM86FP, PFN1P6, UOX, AC010642.2, RAB40AL, ACR, RP11-690I21.3, RP11-403F21.4, AC213203.1, NPPA, CSPG4P5, RP5-937E21.8, FAM86HP, PFN1P3, CCL27, RP11-64D22.5, PRSS51, PTCHD3P1,
RP11-141C7.5, RP11-74M13.5, SIGLEC22P, RP11-23J9.7, PFN1P4, RP11-23J9.6, DCST1, CPSF1P1, FAM25A, HMGB1P35, SULT1A3, RP3-465N24.5, AC073135.8, CICP6, RP11-69H7.2, RP11-55J15.2, ST3GAL1P1, RP13-512J5.1, IFITM4P, AP002884.2, RAB28P5, CPLX3, AC131097.4, MIPEPP3, AC090958.5,
RP1-172N19.1, RP11-343C2.9, GOLGA8M, RP11-403P17.5, RP11-369J21.13, ULK4P2, AC025263.3, DEFB109D, GLUD1P6, AC009120.3, PDZK1P1, CLDN34, ENPP7P3, PPP1R2P1, RP11-15B24.3, RP11-157L3.6, RP11-403I13.9, RP11-262H14.11, AC144568.4, CTC-295J13.3, CTD-2313N18.7, TRGV1, CTD-2207L17.1, RP11-84A14.6, RP11-382B18.5,
CTC-459F4.6, NOL12, RP11-481L19.3, DASS-23B5.1, HMGN2P47, DEFB131A, GIMD1, ENPP7P7, DEFB109B, RP11-1221G12.2, ANTXRLP1, FAM90A2P, NRN1L, XX-FW81066F1.2, RP11-433C9.3, RP11-303G3.6, CTXN2, AC007228.8, GPR79P, KCNIP2, AC114737.3, KCNK4, MED28P7, MOXD2P, RP3-511B24.5,
RP11-885B4.2, RP11-403I13.4, OR5BK1P, OR2A1, RP11-481L19.2, TTC36, AP005242.1, STRIP1, RP13-210D15.4, NUP210P3, SPINK7, RP11-214K3.25, RP4-614O4.11, AC023908.1, PGBD4P3, FAM25BP, RP11-119D9.4, RP13-210D15.9, RP11-12A20.11, RP11-106M3.2, HMGN2P38, KRT73, RP11-343C2.7, NBPF5P, SPDYE18,
BMS1P7, AC130709.1, AC016582.2, FAM25G, RPSAP41, PARP4P3, PFN1P10, ZNF512, RP11-508N22.9, OR52H2P, GRIFIN, FAM238A, RFPL1, AC010547.9, AC005779.2, DEFB109A, SERHL2, AC018804.6, AC004381.8, HMGN2P35, OR5AH1P, CYP4A26P, RP11-894J14.5, RPL13P6, C5orf67,
PFN1P8, RP11-474N8.9, DFFBP1, ENPP7P1, ENPP7P2, RP11-204M4.2, OR6E1P, CEACAM20, RP11-6B6.3, HNRNPA1P62, MRPL35P3, UBE2Q2P11, OR8T1P, RP11-402G3.5, ZNF839P1, HCG22, RP11-505K9.4, RP11-192I24.1, CTD-2574D22.6, RP11-553K23.2, NKX2-2, GABARAPL3, ETDB, HSFY2, RPL23AP34,
SMURF2P1, BP-2171C21.2, PTP4A1P6, RP11-266K4.1, RP11-453E17.3, ENPP7P4, NUPR2, CD99P1, OR52V1P, SERTM2, LA16C-306E5.2, RP11-404P21.9, RP11-98L12.2, AC007283.4, RP11-727A23.8, RP11-475I24.9, AGAP13P, GLUD1P2, ACOT6, FAM90A1, TEX21P, RP11-104G3.2, ZNF705A, GS1-124K5.8, ACKR5,
RP11-100G15.12, RP11-402G3.3, PLGLA, BMS1P3, RP13-33H18.1, PPP1R2P2, AC055876.1, KRT89P, TDH, CTD-2547E10.6, HCG9P5, MGAM2, SAPCD1, ZCCHC18, RP4-777O23.3, PCBP2, SLC6A21P, HMGN2P27, ERLEC1P1, HCG27, RPS21P4, CR848007.2, VPS11, NUS1P2, RP11-330M2.4,
RP11-586K12.13, CCDC179, SNX18P26, RP11-50E11.2, CSPG4P13, LILRP2, AC092835.2, RP11-123K3.4, RNF2P1, TSSK2, CDIPTOSP, MRPS6P2, LGALS9DP, TRIM26BP, LIAT1, NIPA2P1, ABCB1, INCA1, RP11-113C12.4, RNF126P1, AGAP7P, CLEC20A, RP11-295P9.13, RP5-875O13.6, SPTLC1P1,
RP11-100G15.10, CTC-250P20.2, MT1CP, KIF28P, RP11-12A20.13, BTNL10P, RP11-697N18.3, AC096579.13, RP11-346J10.2, UBE2L2, HMGB3P20, TBC1D26, OR14A2, RP11-1223D19.1, KDM8, AC243587.1, HMGN2P5, RP11-440I14.4, MS4A15, POLDIP2, RP11-495P10.10, CYP4F29P, RP11-741G21.1, RBMY2EP, RP11-248C1.3,
CCDC192, GPR61, FBP2, AC007272.3, AC093724.2, CH17-478G19.2, RP11-756A22.7, PGA5, TPBGL, FAM27D1, MISFA, RP11-58C22.1, BPIFB9P, PZP2P, TSTD3P, RP1-302G2.5, CEP164P1, RPL7P42, RP11-141C7.2, ADAM20P1, ALG1L2, HSD3BP5, RP11-206L10.8, SMIM10L2B, SLC25A24P1
